GO term: rRNA modification
Species: Escherichia coli K-12
Database: Gene Ontology annotations
Description: The covalent alteration of one or more nucleotides within an rRNA molecule to produce an rRNA molecule with a sequence that differs from that coded genetically.
Identifier: GO:0000154
Parent terms: is a rRNA processing; is a RNA modification
Child terms with annotated genes: rRNA pseudouridine synthesis (8); rRNA methylation (22); rRNA acetylation (1)
Aspect: biological process
Evidence codes: IBA biological aspect of ancestor; IEA electronic annotation; IMP mutant phenotype

Genes annotated directly (3):
- RdsA: acts upstream of or within, IMP PMID:39078675 | involved in, IBA
- rsmA (16S rRNA (A(1518)/A(1519))-N(6)-dimethyltransferase): involved in, IEA
- rlhA (23S rRNA 5-hydroxycytidine C2501 synthase): acts upstream of or within, IMP PMID:29069499 | involved in, IBA

Further genes annotated to more specific terms (30):
rlmA, rlmB, rlmC, rlmD, rlmE, rlmF, rlmG, rlmH, rlmI, rlmJ, rlmL, rlmN, rluA, rluB, rluC, rluD, rluE, rluF, rsmB, rsmC, rsmD, rsmE, rsmF, rsmG, rsmH,
rsmI, rsmJ, rsuA, tmcA, truC
